Organism: Homo sapiens
Source: Enrichr library Rare Diseases GeneRIF Gene Lists
Set type: genes associated with a disease
Resource: https://www.ncbi.nlm.nih.gov/gene/about-generif

Genes (19):
- AAAS (aladin WD repeat nucleoporin)
- ACE (angiotensin I converting enzyme)
- ACE2 (angiotensin converting enzyme 2)
- ADAMTS5 (ADAM metallopeptidase with thrombospondin type 1 motif 5)
- ATRX (ATRX chromatin remodeler)
- CCL7 (C-C motif chemokine ligand 7)
- CLCNKB (chloride voltage-gated channel Kb)
- DAXX (death domain associated protein)
- DRD2 (dopamine receptor D2)
- DRD4 (dopamine receptor D4)
- FOXL2 (forkhead box L2)
- HLA-DQB1 (major histocompatibility complex, class II, DQ beta 1)
- HLA-DRB1 (major histocompatibility complex, class II, DR beta 1)
- MTFMT (mitochondrial methionyl-tRNA formyltransferase)
- MTOR (mechanistic target of rapamycin kinase)
- PEX12 (peroxisomal biogenesis factor 12)
- RTN4 (reticulon 4)
- SLC6A4 (solute carrier family 6 member 4)
- TRIM5 (tripartite motif containing 5)

Set: Impossible syndrome
